microRNA set: modification-dependent protein binding (GO:0140030)
Species: Rattus norvegicus
Database: miEAA, GO Annotations indirect mature

microRNAs (1):
rno-miR-1-3p
